Organism: Arabidopsis thaliana
Source: Gene Ontology annotations
Aspect: biological process
Evidence codes: IBA biological aspect of ancestor

Genes annotated directly (2):
- QSOX1 (quiescin-sulfhydryl oxidase 1): involved in, IBA
- QSOX2 (quiescin-sulfhydryl oxidase 2): involved in, IBA

GO term: extracellular matrix assembly
The aggregation, arrangement and bonding together of the extracellular matrix.
Identifier: GO:0085029
Parent terms: is a cellular component assembly; is a extracellular matrix organization
